# rdx

Organism: Homo sapiens
Source: Harmonizome dataset GeneRIF Biological Term Annotations
Set type: biological term
Association: gene-biological term associations from literature-supported statements describing functions of genes
Measurement: association by literature curation

radixin. Radixin is a cytoskeletal protein that may be important in linking actin to the plasma membrane. It is highly similar in sequence to both ezrin and moesin. The radixin gene has been localized by fluorescence in situ hybridization to 11q23. A truncated version representing a pseudogene (RDXP2) was assigned to Xp21.3. Another pseudogene that seemed to lack introns (RDXP1) was mapped to 11p by Southern and PCR analyses. Multiple alternatively spliced transcript variants encoding different isoforms have been found for this gene. [provided by RefSeq, May 2012] (NCBI Entrez Gene Database, 5962)

Genes (2):
- MIR409 (microRNA 409)
- RDX (radixin)
